MP_FAILURE_OF_SUPEROVULATION
Mus musculus, MSigDB 2026.2.Mm, Mammalian Phenotype Ontology

inability of a female to be induced to ovulate after treatment with specific gonadotrophic hormones

Exact source: MP:0031422

Members (14):
- Cyp19a1 (cytochrome P450, family 19, subfamily a, polypeptide 1)
- Ddr2 (discoidin domain receptor family, member 2)
- Esr1 (estrogen receptor 1 (alpha))
- Esr2 (estrogen receptor 2 (beta))
- Fancl (Fanconi anemia, complementation group L)
- Ggt1 (gamma-glutamyltransferase 1)
- Irs2 (insulin receptor substrate 2)
- Nrip1 (nuclear receptor interacting protein 1)
- Pgr (progesterone receptor)
- Ptgs2 (prostaglandin-endoperoxide synthase 2)
- Tbpl2 (TATA box binding protein like 2)
- Trp73 (transformation related protein 73)
- Ubb (ubiquitin B)
- Ybx2 (Y box protein 2)
